Organism: Drosophila melanogaster
Source: FlyEnrichr library GO Biological Process 2018
Set type: genes annotated to a Gene Ontology biological process

Genes (17):
IntS11, IntS8, IntS6, IntS2, Cpsf73, IntS12, omd, Nbr, CG4611, IntS1, IntS9, IntS14, IntS4, asun, defl, CycC, Cdk8

Set: ncRNA 3'-end processing (GO:0043628)
